hsa-miR-3148
Homo sapiens, Harmonizome dataset TargetScan Predicted Conserved microRNA Targets

Link: http://www.targetscan.org/cgi-bin/targetscan/vert_70/targetscan.cgi?mirg=hsa-miR-3148
Set type: microRNA
Association: target gene-microRNA associations predicted using conserved miRNA seed sequences
Measurement: association by computational motif search

Genes (1080):
ASXL2, OTOP2, INPP1, MAP6, TEX15, CCDC183, CDH13, TWNK, RHOT1, DLL1, IGSF11, UBR5, INPP5E, RHOA, RAC1, B3GNT5, CNOT6L, COPZ1, CRK, AKAP19, TACC1, LBH, GABRA4, PPP4R3B, RAP2C,
OSBP, ZEB2, DYRK1A, WDR82, VIP, RAB11A, OST4, ARID4B, SLC11A2, ORC2, BARX1, ABCB10, PAF1, PPP2R2C, COMMD6, PRRC2C, RNF144B, SYT7, SLC4A5, SLC4A4, LRP3, WAPL, POF1B, FNDC4, FBXO32,
MORC3, GRIA3, UBIAD1, GALNT13, ANGEL1, GNB2, GALNT2, COL15A1, CPSF7, WSB2, PRKAB2, VSTM2A, POPDC1, HLF, VIM, RUNX2, ZNF512B, CASZ1, JADE1, ZC3H12D, CDKN2AIP, TGFA, DHX9, H3-3A, PRUNE1,
SHISA6, POFUT2, NRG3, IRX5, ACADM, ADAMTS17, VASH2, NR2F2, EFNB2, SLC39A10, ENSA, TMEM63B, TRAM2, PGAM1, MED13, ESX1, DCUN1D5, ADAMTS1, SLC6A8, GCLM, ATP6V1A, ELAVL4, PTPRB, CCNT2, ST3GAL4,
SATB2, CEP85L, FOXF1, CHCHD3, NRP2, YWHAG, ARL3, MTPN, SORCS2, GABRB1, RSBN1, BAIAP2, PIAS1, MAFF, LUZP6, UBE2B, TASOR2, C12orf76, PCDH9, SENP6, SLC25A43, MMS22L, MBL2, ARNT, GPR83,
GTF2IRD1, KYAT3, ZNF655, AFF4, TSLIG3B, HNRNPK, TMEM108, GXYLT1, GRIK2, WDR26, GPD1, GALK2, CCDC71L, INTS6, MSI1, SIKE1, DEUP1, PPARGC1B, ZRANB1, SMARCA2, TFEC, COG2, CLSTN1, ADPRH, CCDC88C,
CALR, COX7A2L, SUPT16H, C3orf70, MAP4K4, RBFOX2, RTP1, SMAD4, ARRDC3, WNK1, APLF, WTAP, OBI1, ZCCHC2, ENPP3, NUCLEOLIN, GMEB2, ARL5B, NPNT, HACD1, TRIOBP, PRKAR2B, RSF1, SEC14L1, JAK2,
RARB, HDAC9, ATXN10, PAIP1, NQO1, LMO7, RAD23B, PTPRA, ENY2, GLI2, ALKBH5, KAT6A, SPRY2, ARID1A, KRIT1, RAB29, AAR2, CCDC6, ZNF470, NUP133, ZNF395, GRM3, SLC10A2, BTF3L4, SDK2,
CCDC39, DDOST, TLK2, PLEKHB2, IPCEF1, PDIA6, RNF11, IDH3A, TVP23B, MIP, PPM1D, FASTKD2, HPS5, ADAM12, NT5DC1, TMEM65, UNC119B, HOXB3, CDK12, WWC3, CHL1, MEF2A, ATXN1, CASP2, PRKCE,
BAZ2B, GREB1, CLDN22, IL16, GPHN, PAN3, TIA1, CPEB4, PTPN14, SLC17A5, YBX2, ZC3H12C, WDR43, PLAA, GSK3B, KDM5B, ZFAND6, PNISR, RNF44, COL19A1, COL1A1, CALCR, CAPRIN1, SEPHS1, CAMKK2,
RTN1, YBX3, MAPK6, OTUD7B, HDAC2, TM9SF4, TSPAN31, CALML4, FAM120C, RCC2, RP1, MAP3K2, NWD2, GPD1L, SRP14, PALM2AKAP2, COG6, PPP1CB, NFASC, GCNT2, IGF1, PACC1, MPV17L, FOXO1, NEDD4L,
SPAG9, ZBTB39, ZBTB34, CSNK1E, ATF1, ANKRD10, NT5C2, KMT2A, CDH1, STK24, LENG1, LENG8, ADAM19, OPTN, IFRD1, MALT1, NAP1L4, FUNDC2, TET3, NAPG, RCHY1, LMAN1, COL4A4, S100PBP, LRBA,
RNF144A, KCND2, ZNF521, TMOD3, MCL1, KLHL15, PRUNE2, TEAD1, HNRNPU, POC1B-GALNT4, DUS4L, DLG4, GALNT4, FXYD7, TOMM20, TMEM132C, NEMF, ACTR2, SMIM8, VAMP7, LARS1, C5orf63, BCAP29, TRIP12, CCND2,
LINC02874, ZNF76, CALM3, ARHGAP44, SPRYD3, RILPL1, SELENOP, B4GALT4, RAB8A, VPS37A, GHRH, GOLGA7B, APOLD1, SH3BP4, CEP85, TMEM106B, KRAS, PAQR3, TMX3, PBX2, SOX6, KLF12, ADORA2A, BMPR1B, CALM2,
LPCAT1, MPHOSPH8, ELAPOR2, STAMBP, KLHL6, GDPD1, IQSEC2, SEC16A, HOXB8, TXNDC16, AGFG1, LGI1, PCGF2, WTIP, SOX9, SERPINH1, PAK2, HOXC9, TMEM230, FAM107B, KLHL14, TLNRD1, CDH2, CDC27, ATP8B1,
PPP2R3A, SCN5A, CACNA1A, TANC1, RALGPS1, MRS2, TBX4, IL1R1, CTDSPL2, NAALADL2, RFX1, SOWAHA, CYP7A1, ZFP36L1, KDM6A, OSBPL9, SART1, PPIL1, FNBP1, TMEM144, MED13L, MIER1, RMI2, RAPGEF5, SPAST,
HAPSTR1, NAXD, CTLA4, CUX2, SIPA1L3, STAG1, MED1, ILRUN, UVRAG, KALRN, NIPA1, PODXL, ZYX, SAMD9L, PCSK7, RAPGEF2, LRAT, BCLAF3, CMTM6, SSU72, ARID5B, CDKN1B, MAGED1, PKP1, GOSR1,
HOXC10, SNAP91, SRCIN1, ZFHX4, DCX, SMARCC1, DOCK8, PCM1, WDR48, ASAP2, CTNND1, C8orf44-SGK3, TSHZ1, DTNA, SGK3, CORO1C, SBNO1, ZDHHC5, RBM14, RNF13, FYN, ABHD10, DNAL1, THBS1, VGLL4,
PHOX2B, LPAR1, AP3M1, JMJD1C, MSL1, SEMA6A, IRF6, BTRC, FBXO21, PAPOLG, C9orf40, STX11, YIPF5, MKNK1, ARHGAP26, DIDO1, NPTX2, MFAP3, HOXC11, SMPD3, MEIS1, SKIL, DPH5, OAZ2, GABRE,
KPNA1, IGDCC4, NRSN1, CISD2, PTCHD1, FOS, HOOK3, PRKD3, MAN1A1, SAYSD1, DCAF17, EIF2S1, TENM3, KDM5A, MID1, MFAP1, CCBE1, SLCO3A1, TAB2, MTMR7, TAF11, ATP7A, ETS1, MMP2, SETD7,
MYO1D, CAMK1D, RAP2B, BCAR1, ORC1, SEZ6L, NR1D2, PCNT, ABI1, FAM76A, SAFB2, SCD, VAMP2, LRRTM2, RYR3, MOSPD3, SNX27, VBP1, FAM133B, PDS5A, CALM1, SYNCRIP, PGK1, NIPBL, CLRN1,
BAG5, KCNJ13, MXD1, HNRNPUL2, PIEZO2, FBRS, EIF5B, DCUN1D2, OSBPL3, CRACDL, TMT1A, NFE2L1, RANBP9, HDGFL3, EPHA8, APAF1, ICMT, PHC1, EEF1AKMT2, CDC73, ATG14, UTP15, TANC2, GIGYF2, MYO5A,
SH3KBP1, ANKRD50, CTCF, LIMCH1, TAF1, XPR1, SPICE1, DNMT3B, WDR33, MYH10, CSK, ADAM10, BRWD3, ELF5, DPF3, KRTDAP, SCYL3, RERE, RAB3GAP2, NECTIN1, CD59, FLVCR1, LMLN, DDR1, RAB14,
HMGXB3, AP1B1, SCRT2, PARVA, EIF4E, KLHL18, SAMD7, GRIN3A, PREP, ADNP2, MAGEF1, AGO4, REEP3, TRAF6, ZC4H2, RAD51, UBE2W, BORCS7, CAMK1, SNX25, KCNG3, PAPOLB, SLC38A1, MAP7, RPS6KB1,
MBOAT2, MGAT2, SPTLC2, CREB5, CEP41, LINC02694, CISD3, GPR85, NCOA1, BCORL1, UBE2G1, HTR1F, CTBP2, PEDS1-UBE2V1, ANKRD44, FBXW7, TNFAIP1, UBE2V1, LMO3, MATR3, RNF150, CDK9, EDC4, LSAMP, AFF3,
UPF1, NOG, SMARCE1, COXFA4, RANBP2, DLGAP2, GGA1, TRAPPC13, RBFOX1, FIGNL2, FRMPD4, SCLT1, SGO1, TRIQK, RYBP, ZNF831, ACTN2, LDLRAD3, KDM7A, KPNA6, MAP3K21, ARMC1, SS18, EPC2, GLUD1,
N4BP2, FMNL3, RNF10, SRSF6, RALBP1, HIPK2, AMPD3, RPAP3, COQ8A, LIN7C, ST6GAL2, TMCC1, FBXO36, CCNY, FAM199X, TENM4, IKZF2, CX3CL1, TENT4B, SLC25A12, MYO6, METTL8, PELI2, ADCY6, ZYG11B,
DCLK2, TIGAR, LRRFIP1, F13A1, LPP, YY1, RPS6KA3, ZNF507, CLDN7, DMXL2, SOAT1, MEIS2, LRRC32, STN1, YOD1, SPOCK1, ARHGAP5, STRN4, VMA12, ACSL5, LTN1, ATP6V0A2, SSH1, MFAP3L, PPP3R1,
INHBE, SNRPN, GSPT1, ZBTB18, ATG7, TMEM164, UTY, MYLK, UBE2Q1, KCNE4, PPFIA1, MAF, IFT70A, SCD5, LMOD1, STMP1, HEATR1, MEX3A, HSP90AA1, XRRA1, FUT9, PPP1R2, TTC39C, STIM2, EGR3,
PPP1R14B, KLHDC10, EMX1, FRS2, USP32, ZC3H4, SLC16A1, ENAH, YWHAQ, EFHD2, TMEM154, C5orf46, SLC16A2, PTP4A1, HNF1B, ERGIC1, RABGEF1, ZNRF2, CAMSAP2, ZSCAN23, TOX, DPY19L1, USP6, EPB41L1, GLTP,
ARHGEF26, CIC, MEF2C, TCF7L2, MTDH, GPCPD1, GK5, GTF2H5, NRP1, PHF8, NMT1, ZNF134, TRPM7, IKZF4, PBX1, ZNF236, IGLON5, ACSL6, STX16, FUBP1, C5orf22, UBE2D1, GLIS3, HP1BP3, PLAGL1,
ELAVL2, SLC12A2, TRAPPC8, ELK1, PAX6, PKNOX2, CWC25, AMER1, NFKBID, ONECUT2, NUDT21, KLHL28, GDNF, NEBL, TRABD2B, IPO5, BCR, HYCC2, SLC30A4, MACF1, OSBPL8, RIMBP2, MN1, ABHD13, SPCS2,
MSRB3, PLEKHM1, TGFBR3, YTHDF3, ARMC8, HNRNPC, HSPA13, ANKH, ANK3, ANKRD12, DCAF5, KLHL8, TFAP2B, EFNA5, E2F3, TNFRSF19, RLIM, PPP3CA, FAM168B, DCAF11, TCF12, BSN, SLC30A6, UBN2, FAT3,
FAM91A1, IGF2BP1, COPA, SPRY3, SPART, TMEM185B, POLR1D, TNKS, H1-0, BTG1, IP6K2, NAA50, SORCS1, TMEM267, APC, DHX33, NOL6, RNF41, ATG12, OSGIN2, SLC2A4RG, NHLRC3, RASAL2, WDR41, TLL2,
DCAF16, ETV6, NRAS, KLF13, NPEPPS, GTPBP1, GABPA, TNRC6C, APBB2, TM9SF3, GPR155, SLC16A12, MYT1L, SRSF1, SNRK, ZBTB7C, WWP2, EREG, ETS2, PRKAR1A, RETREG2, STRIP2, FANCF, HNRNPA2B1, SSR3,
TPM4, ESRRG, MEGF9, POLR2M, CREBBP, KCNMA1, RORA, CBFA2T2, NFAT5, ALCAM, DCUN1D4, SHANK2, RPRD1A, MMP16, PITPNM3, SRSF3, AGPS, SYNPO, CBL, SHB, SH3PXD2A, SMARCA5, PPM1F, FOXK2, ZDHHC3,
TRAK2, MARCKS, SDC1, NKD1, CLCN5, GNAI3, POU2F2, OXSR1, CSRNP2, DLG2, SYS1, SCAI, PRDM16, ERLIN2, C1orf21, SNTB2, EPM2AIP1, SPRED1, TSPAN33, FGF12, XIAP, RXRA, BCAT1, PLAGL2, CUL3,
MRPL30, THRB, ERG, LRATD1, PIP4K2C, USP22, MYCL, KAZN, SOX4, CDS2, MCUR1, SEC62, BCL11A, MAP2, SENP1, NAA15, CCSER2, ZCCHC3, NEURL4, ZFP91, ZMIZ2, PAG1, HSPB7, WNT5A, NUAK1,
AAK1, RC3H1, DESI2, CACNG2, LPIN2, SETBP1, ZBTB8B, TRAPPC10, GAB1, H2AJ, GATC, PRTG, ATXN7, GAN, NUP50, VMA21, WIPF2, SPPL3, FOXN3, RIMKLA, ZDHHC21, RPP30, SAMD12, CDC42BPA, SYNJ2BP,
GFRA1, NCMAP, PLEKHA8, BCL2L11, ANTXR1, EBF1, MICAL3, NHLRC2, USP46, LDB3, PCDH17, UBFD1, XPO4, PEX26, PSD3, CELF2, VSIG10, CLMN, SLC23A2, SLC11A1, SLC24A4, GATAD2B, KSR2, UCHL5, GFPT1,
OSBPL6, TVP23C, NPAS3, NFATC3, STYX, ATRNL1, CREB3L2, CCDC25, UGGT1, AGFG2, PLEKHM3, CDKL2, NACC2, NUCKS1, NTN1, CLHC1, MDM4, PDCD6IP, CPLX2, ARHGAP28, ZNF710, DICER1, ZMYM2, FOXP4, PIK3C2A,
IGF1R, UBN1, TMOD2, NFIA, SLITRK1, TMEM215, TET2, RBBP4, EEF2K, TBC1D30, SMIM12, ZKSCAN1, FNBP1L, RNF169, FOXN2, NDFIP2, SLC7A2, TMEM26, DNM3, MTMR6, ATP2B2, NFIX, TBC1D15, PHLDA1, ERC1,
CALN1, PTPRT, BCLAF1, SLC25A53, PPARGC1A, ASPNAT, TSPYL1, ZNRF3, NOL4L, B4GALT5, ANKRD40, TP53INP1, CACNA1C, REPS2, CREBRF, RAB27B, FOXP2, DLG3, SH3BGRL2, SYT14, CPEB2, MYLK4, SCN3B, TMED10, LONRF2,
GNG12, PCGF3, AKT2, SCN2B, VGLL3
